Organism: Homo sapiens
Source: CellMarker 2.0
Tissue: Breast
Condition: Breast Cancer

Marker genes (26):
- ALDH2 (aldehyde dehydrogenase 2 family member): experiment (PMID 34285210)
- ALDH1A1 (aldehyde dehydrogenase 1 family member A1): reported as ALDH1; experiment (PMID 32909627, 34285210, 34493872, 34974522); review (PMID 33271295)
- ID2 (inhibitor of DNA binding 2): experiment (PMID 32909627)
- CXCR4 (C-X-C motif chemokine receptor 4): review (PMID 32849491)
- LGR4 (leucine rich repeat containing G protein-coupled receptor 4): experiment (PMID 34974522)
- ITGA6 (integrin subunit alpha 6): reported as CD49f; review (PMID 32849491)
- EPCAM (epithelial cell adhesion molecule): review (PMID 32849491)
- KLF4 (KLF transcription factor 4): experiment (PMID 34493872)
- ALDH1A2 (aldehyde dehydrogenase 1 family member A2): experiment (PMID 34285210)
- ITGB3 (integrin subunit beta 3): reported as CD61; review (PMID 32849491)
- MET (MET proto-oncogene, receptor tyrosine kinase): experiment (PMID 34974522)
- ABCG2 (ATP binding cassette subfamily G member 2 (JR blood group)): experiment (PMID 34974522)
- LEPR (leptin receptor): experiment (PMID 34493872)
- ProC-R: review (PMID 32849491)
- CD44 (CD44 molecule (IN blood group)): experiment (PMID 31421262, 34974522); review (PMID 32849491, 33271295)
- CD24 (CD24 molecule): experiment (PMID 34974522); review (PMID 32849491, 33271295)
- PROM1 (prominin 1): reported as CD133; experiment (PMID 34974522); review (PMID 32849491)
- ALDH1A3 (aldehyde dehydrogenase 1 family member A3): experiment (PMID 34285210)
- LGR5 (leucine rich repeat containing G protein-coupled receptor 5): review (PMID 32849491)
- EGFR (epidermal growth factor receptor): experiment (PMID 32909627)
- NANOG (Nanog homeobox): experiment (PMID 34974522)
- CD70 (CD70 molecule): review (PMID 32849491)
- ALDH1B1 (aldehyde dehydrogenase 1 family member B1): experiment (PMID 34285210)
- POU5F1 (POU class 5 homeobox 1): reported as OCT4; experiment (PMID 34974522)
- ITGB1 (integrin subunit beta 1): reported as CD29; review (PMID 32849491)
- THY1 (Thy-1 cell surface antigen): reported as CD90; review (PMID 32849491)

Cell type: Stem cell, Breast, Breast Cancer
Cell Ontology: CL:0000034
Papers: Metastatic heterogeneity of breast cancer: Molecular mechanism and potential therapeutic targets. Seminars in cancer biology 2019 (PMID 31421262) | Cancer Stem Cells-Origins and Biomarkers: Perspectives for Targeted Personalized Therapies. Frontiers in immunology 2020 (PMID 32849491) | A map of human breast cancer: new players in stromal-immune crosstalk. The EMBO journal 2020 (PMID 32909627) | Breast cancer stem cells, heterogeneity, targeting therapies and therapeutic implications. Pharmacological research 2020 (PMID 33271295) | TEM8 marks neovasculogenic tumor-initiating cells in triple-negative breast cancer. Nature communications 2021 (PMID 34285210) | A single-cell and spatially resolved atlas of human breast cancers. Nature genetics 2021 (PMID 34493872) | Novel function of THEMIS2 in the enhancement of cancer stemness and chemoresistance by releasing PTP1B from MET. Oncogene 2022 (PMID 34974522)
